Curated Gene Ontology annotations of one organism
Evidence codes: ISS sequence or structural similarity

peptidoglycan glycosyltransferase activity (molecular function, GO:0008955)
- pbpA (Penicillin-binding protein 1A): enables, ISS

serine-type D-Ala-D-Ala carboxypeptidase activity (molecular function, GO:0009002)
- pbpA: enables, ISS

bacterial microcompartment (cellular component, GO:0031469)
- pduL (Phosphate propanoyltransferase): located in, ISS

Organism: Clostridium novyi NT
